# C5 Palsy

Organism: Homo sapiens
Source: Harmonizome dataset DisGeNET Gene-Disease Associations
Set type: disease
Association: gene-disease associations curated from genetic association studies
Measurement: genetic association by data aggregation from genome-wide association and other genetic association studies

Genes (13):
PAPOLA, ASAP2, MTPAP, ADAMTS1, ASAP1, PDAP1, HLA-B, TSC1, MRPS30, REG3A, TUSC2, TSC2, ACP3

Link: https://www.disgenet.org/browser/0/1/0/C4285911
